Gene list: ESO26
Species: Homo sapiens
Database: Enrichr library DepMap CRISPR GeneDependency CellLines 2023
Set type: genes whose CRISPR knockout reduces the fitness of a cancer cell line
Resource: https://depmap.org/

Genes (386):
AARS2 ABHD17A ACACA ADAT3 AGAP9 AHCYL1 AIFM1 AKT1 ALDOC ALX3 ANAPC13 ANKRD36 AP1G1 APC AQP7 ARF1 ARHGAP11A ARHGAP23 ARID2 ASCC3 ASH2L ATG9A ATIC ATP5MG ATP5PF
ATP5PO ATXN10 AURKAIP1 BAP1 BARD1 BCS1L BET1 BIRC6 BTAF1 C18ORF21 C1QBP C1QTNF4 C9orf78 CAD CAND1 CCDC12 CCDC51 CCND2 CCP110 CD2BP2 CD46 CDK6 CDX2 CEP97 CFDP1
CHD8 CHKA CHMP1A CIMAP3 CIT CKS2 CNOT2 CNOT9 COA5 COA7 COG2 COG4 COP1 CORO6 COX10 COX4I1 COX5B COX6B1 CROCC CS CSDE1 CTAGE9 CWC25 CXXC1 CYC1
DCAF15 DCTN1 DDA1 DET1 DHODH DHX30 DHX35 DNAAF5 DNAJA1 DPH1 DPY30 DROSHA EAF1 EARS2 EDC4 EEF1A1 EEF1E1 EFR3A EGFR EIF1AY EIF5B ELOF1 ENPP7 EPOP ERAL1
ERBB2 ERBB3 FADD FAF2 FAM168A FARS2 FASN FBXO47 FBXO7 FBXW7 FCGR1A FCHO2 FIS1 FLII FPGS FRA10AC1 GAGE12H GART GATC GCN1 GFM1 GOLGA6D GOLGA6L6 GOLGA8N GOLGA8R
GON4L GPATCH1 GRB7 GRHL2 H2BC3 HAP1 HARS2 HNF1B HSD17B10 HUS1 ICE2 IKZF3 IMMT IMPDH2 INS INTS13 INTS14 INTS4 IPPK ISCA1 IST1 JMJD6 JUP KCNJ9 KEAP1
KIF14 KIFBP KLF16 KLF5 KRAS KRT8 KRTAP21-1 KXD1 LARP1 LARS2 LASP1 LCE1F LCE2C LENG1 LENG8 LGALS9 LHB LRRC37A2 LST1 MAPRE1 MBTD1 MCMBP MEAF6 MED10 MED15
MED19 MED24 MED25 MED7 METTL1 MGAT1 MIEN1 MIMS1 MIOS MRE11 MRPL12 MRPL14 MRPL16 MRPL20 MRPL23 MRPL24 MRPL28 MRPL3 MRPL50 MRPL54 MRPL58 MRPL9 MRPS15 MRPS17 MRPS18B
MRPS2 MRPS25 MRPS26 MRPS27 MRPS28 MRPS35 MRPS6 MRPS7 MTHFD1 MYBL2 MYG1 MYH14 MYL6 MYO1H MZT2A NAA35 NACA2 NAMPT NASP NCDN NDUFA13 NDUFA2 NDUFA6 NDUFA8 NDUFS7
NEK2 NFRKB NOSIP NRBF2 NSMCE1 NSRP1 NUP35 NUTM2A NXT1 ORC3 OTUD5 PCGF2 PCM1 PCNT PCNX3 PDE12 PFAS PGAP3 PHF12 PIK3CA PIK3R4 PIP4K2B PITRM1 PNISR PNKP
PNMT POLR1G POLR2M POLR3D POM121 POTEF PRCC PRDM10 PRORP PRPF39 PTTG1 QRSL1 RAB10 RAB35 RAB7A RABIF RAPGEFL1 RARS2 RASA4 RB1CC1 RBM10 RBM12 RBM4B RBSN RFK
RGPD4 RIF1 RILP RNASEK RNF40 RPL13A RPL15 RPL21 RPL23A RPL35A RPL36A RPL6 RPL7L1 RPS10 RPS2 RPSA RRN3 RSPH9 RSRC2 RTN3 RTTN SAMD4B SBK1 SCYL1 SDHA
SDHB SHC1 SLC20A1 SLC2A1 SLC30A9 SLC39A10 SLC3A2 SLC4A7 SLC5A3 SLC7A1 SMARCA4 SMG1 SNRNP48 SNRPA SNRPD3 SOS1 SOWAHC SP2 SPAG5 SPATA31A7 SPINT2 SPMAP1 SPRR1B SSBP1 STARD3
STARD7 STEEP1 STIP1 STX4 STXBP3 SUMO2 SYNCRIP TACC3 TADA3 TAF1D TAF6L TBC1D10B TCAP TCERG1 TEFM TGIF1 THOC6 TIMM50 TPRKB TRIM28 TRMT10C TSC2 TSC22D2 TSEN34 TSFM
TSGA10IP TUBB4B TWNK UAP1 UBA5 UBAP2L UBB UBC UBE2A UBE2S UBR5 UGP2 UMPS UQCR10 UQCRB UQCRQ USE1 UTP14A UXS1 VEZT VPS26A VPS29 VPS4B WAC WAPL
WDR36 WDR4 WDR70 YAP1 YPEL3 ZBTB7B ZC3H10 ZDHHC11 ZFC3H1 ZNF236 ZNHIT1
